FINASTERIDE
Homo sapiens, DGIdb

Targets (13):
- CFLAR (CASP8 and FADD like apoptosis regulator): NCI
- SRD5A1 (steroid 5 alpha-reductase 1): TEND, TdgClinicalTrial
- CYP1A2 (cytochrome P450 family 1 subfamily A member 2): DTC
- CYP2C19 (cytochrome P450 family 2 subfamily C member 19): DTC
- SRD5A2 (steroid 5 alpha-reductase 2): inhibitor; ChEMBL, GuideToPharmacology, TTD, TdgClinicalTrial
- NFE2L2 (NFE2 like bZIP transcription factor 2): DTC
- AR (androgen receptor): DTC
- FGFR1 (fibroblast growth factor receptor 1): NCI
- CYP2D6 (cytochrome P450 family 2 subfamily D member 6 (gene/pseudogene)): DTC
- CYP2C9 (cytochrome P450 family 2 subfamily C member 9): DTC
- CYP3A4 (cytochrome P450 family 3 subfamily A member 4): DTC
- AKR1D1 (aldo-keto reductase family 1 member D1): TdgClinicalTrial
- TGM2 (transglutaminase 2): NCI
